Organism: Homo sapiens
Source: miEAA, miRPathDB GO Biological process mature

microRNAs (5):
- hsa-miR-1-3p
- hsa-miR-140-5p
- hsa-miR-148a-3p
- hsa-miR-203a-3p
- hsa-miR-7-5p

microRNA set: mammary gland involution
